Gene list: autism
Species: Homo sapiens
Database: Enrichr library OMIM Disease
Set type: genes associated with a disease
Resource: http://www.omim.org/downloads

Genes (19):
- AUTS8 (Autism, susceptibility to, 8)
- AUTS4
- DEL16P11.2 (autism, susceptibility to, 14)
- SHANK3 (SH3 and multiple ankyrin repeat domains 3)
- NLGN4X (neuroligin 4 X-linked)
- CNTNAP2 (contactin associated protein 2)
- GLO1 (glyoxalase I)
- AUTS1 (Autism, susceptibility to, 1)
- AUTS3 (Autism, susceptibility to, 3)
- AUTS11 (Autism, susceptibility to, 11)
- MET (MET proto-oncogene, receptor tyrosine kinase)
- NRXN1 (neurexin 1)
- PTEN (phosphatase and tensin homolog)
- AUTS6 (Autism, susceptibility to, 6)
- EN2 (engrailed homeobox 2)
- AUTS7 (Autism, susceptibility to, 7)
- NLGN3 (neuroligin 3)
- MECP2 (methyl-CpG binding protein 2)
- TBR1 (T-box brain transcription factor 1)
